Organism: Homo sapiens
Source: Harmonizome dataset GO Biological Process Annotations 2015
Set type: biological process

Genes (25):
RYR2 LRRK2 GNB1 ADIPOQ PRKN STAR APLP1 ATP2B4 EGR1 DRD1 BDNF DRD5 PRKACA SNCA ADCY6 RNLS PPARGC1A SLC9A1 KCNQ1 IL1RN SIRT2 ABL1 GNG2 PDE4D PDE4B

Gene set: response to monoamine
Any process that results in a change in state or activity of a cell or an organism (in terms of movement, secretion, enzyme production, gene expression, etc.) as a result of a monoamine stimulus. A monoamine is any of a group of molecular messengers that contain one amino group that is connected to an aromatic ring by ethylene group (-CH2-CH2-). Monoamines are derived from the aromatic amino acids phenylalanine, tyrosine, histidine and tryptophan. (Gene Ontology, GO_0071867)
Link: http://amigo.geneontology.org/amigo/term/GO:0071867
